sequence-specific single stranded DNA binding (GO:0098847)
Saccharomyces cerevisiae, YeastEnrichr library GO Molecular Function 2018

Set type: genes annotated to a Gene Ontology molecular function

Genes (11):
- CDC13 (telomere-binding protein CDC13)
- GBP2 (single-stranded telomeric DNA-binding/mRNA-binding protein)
- IMP4 (snoRNA-binding rRNA-processing protein IMP4)
- MRE11 (MRX complex nuclease subunit)
- NSR1 (Nsr1p)
- RAD50 (MRX complex DNA-binding subunit)
- RFA1 (replication factor A subunit protein RFA1)
- STN1 (Stn1p)
- SUA5 (threonylcarbamoyladenylate synthase)
- TEN1 (Ten1p)
- XRS2 (Xrs2p)
